Organism: Mus musculus
Source: miEAA, GO Annotations indirect mature

microRNAs (1):
mmu-miR-30e-5p

microRNA set: dephospho-CoA kinase activity (GO:0004140)
